Organism: Homo sapiens
Source: ChEA3 tissue library, upper GI
Content: genes co-expressed with the factor in samples of this tissue

Co-expressed genes (300):
RPSAP66, RP11-512G4.1, UQCRFS1P2, DDX43P2, PCMTD1P7, PTCHD3P2, PSG11, RP11-131J4.12, RP11-296E7.1, OR52A1, FOXB1, AC017081.2, KRT18P61, RP11-730B22.1, AP000436.4, RP11-498M14.1, HNRNPCP8, RAD51AP1P1, RP11-564D11.3, ETNPPL, GAPDHP66, RIPPLY2, TMPRSS11F, C16orf82, TSHR,
RP11-548K12.6, CEACAM8, NDNF, ADAD1, RPS7P5, NOAZFP, E2F6, KIF17, STX19, RP11-321N4.5, CACNG3, RP11-424C20.2, IL17D, CYP11A1, SLC9A5, C1QL1, ERP27, STYX, FAM180B, SLC6A19, ZNF419, PCP4L1, ABHD16B, RDH5, TRUB2,
FAM9A, KRTAP4-16, AC016691.2, CDNF, GDNF, CCDC110, RSPH14, CDR2, RP11-123C21.2, WNT2, STPG2, PARS2, SMYD5, ZNF14, MAGEE1, CEP85L, CTC-484M2.1, RPL34P27, M6PR, COMMD9, SSX13P, FBXO17, LRWD1, RP11-163O19.16, P2RY1,
IGIP, NMI, PIWIL2, ROPN1B, XX-CR54.1, DPM2, GPR18, XAGE5, SUSD5, SLC1A4, CTXN1, ECI2, GAS2L2, PRKRA, RNF103-CHMP3, ZNF764, IFIT2, CRLS1, SUFU, TREML2, GEMIN6, BCHE, MEGF6, PACC1, ATP5MF,
HOGA1, KDELR3, STX1A, CRYM, C1QTNF9B, BLOC1S3, EDA2R, GNPDA2, SAXO6, MIS12, DYNLT5, FTH1P8, LNP1, EP400, IL23R, EXD2, RPS20P14, OSBPL1A, DHFR2, RP11-74C1.2, UCK1, C8orf48, VWA5A, BCL6B, GRIA1,
SIPA1L1, AOX2P, ZNF354C, VAX1, KIAA1210, AGO1, SUPT4H1, ST3GAL5, FXN, UGT1A1, XXYLT1, ZNF883, CPAMD8, ZNF74, MAGT1, CDPF1, WWOX, EIF3EP1, KDSR, TRPV6, FZD10, STX18, H2BC5, DCAF4L1, PTPRD,
CH17-39B16.1, TNIP3, ZNF670, MRPL41, PHYHD1, PIGU, CCDC74A, ADAM3A, TNIK, RP11-574M7.2, PAK1, LRCH1, RP4-673D20.3, RSPO2, MIIP, GASK1A, UBA5, ZNF280C, FNDC1, PLGRKT, ADAMTS1, SPIRE1, DUSP10, TERB1, CEP295,
TRIM61, ABHD12, SEC14L3, CCDC160, SEC23A, TMEM68, CTD-2554C21.1, ALG10, COQ8B, PLEKHG3, P4HA1, CSRNP3, EIF2B4, KLHL5, SNX19, MAGED4B, THBS4, FLYWCH1, MOXD1, AC004953.1, BORCS7, TIFA, ZACN, DYNLT4, TSPOAP1,
MAP1S, TRERF1, NDP, ZNF266, ARMCX1, IL27RA, ZNF90P1, HGF, ZNF197, IRS1, VCPIP1, BBS2, ABCG2, CICP27, EMC1, GPNMB, IGFL4, MBD4, SUN3, TNRC18P3, KLRG1, RP11-886H22.1, NANOGNB, CYP39A1, FRMD3,
MEAK7, DYRK2, RASSF8, MYO3A, THY1, RP11-161H23.8, ZHX2, HS1BP3, MDFIC, ZDHHC16, RNPC3, MOSPD3, ACP1, PHYKPL, ARLN, PRPF6, AC104534.3, CCDC178, SMC6, LOC102724560, ZNF497, NDUFA5, CLEC17A, RP11-762H8.2, KIAA0408,
DELE1, PAX6, OR4F13P, SLC4A1AP, SLC38A4, ATP5F1AP10, ALS2, RP11-449H3.3, C1orf21, TBX18, EHBP1, CDK2, FBN2, HSPE1P10, TSPYL3, MLIP, KPNA6, SLCO1A2, MRPS7, TAS2R64P, CCDC27, CORIN, IGF1R, ST6GALNAC2, MAGEL2,
PLXNC1, FBXO8, CD200, PAN2, DNAH8, TARDBP, DLGAP1, ATP6V1E1, ZNF669, OGN, WNT2B, OBSCN-AS1, PPID, HERPUD2, PSMD5, AC159540.14, ZMIZ2, LRP3, TMC1, OR11A1, ZNF223, ZNF354A, FAM234B, C1orf50, INKA2

Transcription factor: SP9 (Sp9 transcription factor)
